Compounds and their targets, DGIdb
Organism: Homo sapiens

MK-0893: GCGR (inhibitor, modulator; ChEMBL, DTC, GuideToPharmacology); GIPR (inhibitor; GuideToPharmacology); ADCYAP1R1 (inhibitor; GuideToPharmacology)
MK-3577: GCGR (inhibitor; ChEMBL)
ADOMEGLIVANT: GCGR (inhibitor; ChEMBL, GuideToPharmacology, TTD)
PF-06291874: GCGR (inhibitor; ChEMBL, TTD)
VOLAGIDEMAB: GCGR (inhibitor; ChEMBL, TTD)
L-168,049: GCGR (inhibitor; GuideToPharmacology)
NNC 92-1687: GCGR (inhibitor; GuideToPharmacology)
BAY27-9955: GCGR (inhibitor; GuideToPharmacology)
HGCGR ANTAGONIST: GCGR (inhibitor; GuideToPharmacology)
NNC0640: GCGR (modulator; GuideToPharmacology)
GUANINE: GCH1 (TTD)
PIRAGLIATIN: GCK (DTC)
RO-281675: GCK (DTC)
TTP-547: GCK (TTD)
DS-7309: GCK (TTD)
GK1-399: GCK (TTD)
TAK-329: GCK (TTD)
AZD5658: GCK (TTD)
AMG 151: GCK (TTD)
ZYGK-1: GCK (TTD)
ADV-1002401: GCK (TTD)
LY-2599506: GCK (TTD, TdgClinicalTrial)
ARRY-403: GCK (TdgClinicalTrial)
DORZAGLIATIN: GCK (activator, modulator; ChEMBL, GuideToPharmacology, TTD)
AZD-1656: GCK (activator; ChEMBL)
MK-0941: GCK (activator; ChEMBL)
PF-04937319: GCK (activator; ChEMBL, TTD)
LY-2608204: GCK (activator; ChEMBL, TTD)
PF-04991532: GCK (activator; ChEMBL, TTD)
AZD1656: GCK (activator; GuideToPharmacology, TTD)
BMS-820132: GCK (activator; GuideToPharmacology, TTD)
7-METHYLXANTHINE: GDA (DTC)
LIATERMIN: GDNF (TTD); GFRA1 (agonist; ChEMBL)
LUTEINIZING HORMONE: GFAP (NCI)
PROCARBAZINE HYDROCHLORIDE: GFAP (NCI); TNF (NCI)
HELIPARVIFOLINE: GFER (DTC)
GNF-PF-4371: GFER (DTC)
2,4-DIHYDROXY BENZOIC ACID HYDRAZIDE: GFER (DTC)
4-HYDROXYBENZOHYDRAZIDE: GFER (DTC); CYP3A4 (DTC)
MEPAZINE ACETATE: GFER (DTC); MALT1 (inhibitor; ChEMBL); GLP1R (DTC)
